microRNA set: UBXN8
Species: Homo sapiens
Database: miEAA, miRTarBase mature

microRNAs (1):
hsa-let-7b-5p
